Set: mmu-miR-3075-5p
Species: Mus musculus
Database: Enrichr library miRTarBase 2017
Set type: experimentally supported targets of a microRNA
Resource: http://mirtarbase.mbc.nctu.edu.tw/

Genes (9):
Dnaaf10, Fadd, Gaa, Inpp5e, KIAA0408, Parp11, Polr3gl, Rrp1b, Zmiz1
